# GO0042119 neutrophil activation

Organism: Homo sapiens
Source: miEAA, miRWalk GO mature

microRNAs (13):
- hsa-miR-17-5p
- hsa-miR-20a-5p
- hsa-miR-124-3p
- hsa-miR-98-5p
- hsa-miR-125a-5p
- hsa-miR-335-5p
- hsa-miR-155-5p
- hsa-miR-1-3p
- hsa-miR-484
- hsa-miR-204-5p
- hsa-miR-615-3p
- hsa-miR-1301-3p
- hsa-miR-146a-5p
